Organism: Homo sapiens
Source: PanglaoDB
Organ: Embryo
Germ layer: Zygote

Other markers (3):
ETV2, TAL1, TBXT

Cell type: Hemangioblasts
